# rno-miR-3562

Organism: Rattus norvegicus
Source: miRDB v6.0
Method: targets predicted by MirTarget, scored from 50 to 100; a score above 80 is most likely real

Predicted targets, score 80 to 90 (19):
- C13h1orf21 (similar to human chromosome 1 open reading frame 21)
- Tgm1 (transglutaminase 1)
- Lipa (lipase A, lysosomal acid type)
- Celsr3 (cadherin, EGF LAG seven-pass G-type receptor 3)
- Degs2 (delta(4)-desaturase, sphingolipid 2)
- Gsta6 (glutathione S-transferase alpha 6)
- C4h12orf71 (similar to human chromosome 12 open reading frame 71)
- Nfatc2ip (nuclear factor of activated T-cells 2 interacting protein)
- Wnt5a (Wnt family member 5A)
- Nectin1 (nectin cell adhesion molecule 1)
- Fgd1 (FYVE, RhoGEF and PH domain containing 1)
- Fam43a (family with sequence similarity 43, member A)
- Zdhhc1 (zDHHC palmitoyltransferase 1)
- Calcoco1 (calcium binding and coiled coil domain 1)
- Zmym4 (zinc finger MYM-type containing 4)
- B3galt4 (Beta-1,3-galactosyltransferase 4)
- Anxa2 (annexin A2)
- Erlin1 (ER lipid raft associated 1)
- Nr3c2 (nuclear receptor subfamily 3, group C, member 2)

Predicted targets, score 90 to 100 (7):
Fcrl6, Slfn9, Ubb, Fxr2, Zc3h7a, Lrg1, Cox15

Transcript models since retired from RefSeq, score 80 or more (1):
NM_001108156
